# SOX6 (SRY-box transcription factor 6)

Organism: Homo sapiens
Source: ChEA3 tissue library, cervix
Content: genes co-expressed with the factor in samples of this tissue

Co-expressed genes (300):
TMEM119, CCDC149, PTGIS, GAL3ST4, SLC7A14, SYT11, KIAA0408, GPR137C, MLPH, PCDHA10, SPATA13, DENND10, KLHL7, ZNF528, RTL5, TCF4, ST6GAL2, SETDB2, JAM2, SMIM14, KANSL1L, RNF180, PLEKHH2, PPM1K, ARMC9,
TRIM22, CAB39L, EMILIN2, ATL1, ZNF677, RP11-383G6.4, UEVLD, ZNF737, IL17RD, ABCA6, CREBRF, GPR137B, TSPAN5, PRELP, PTGER2, TBX2, CMYA5, ABRAXAS1, CSMD2, C6orf141, GTF2IRD2, PLXDC2, FKBP7, CC2D2A, PCDH10,
PKNOX1, KCNG4, TMOD2, SATB1, C14orf132, DCC, KLHL24, KCTD18, FAT3, CEP112, RP11-1016B18.1, GPNMB, PDGFD, CCDC69, RGL1, TNFSF14, MAF, PDCD6IPP2, HECA, HBP1, RBP1, NUPR1, COL6A3, FEZ1, CTSB,
LY6G5C, TMEM86A, OLFML1, CPQ, MYLIP, MR1, PRKD1, MSRA, ZDHHC14, RP11-333E13.4, ZNF501, RP11-483K5.2, ACSS3, GLIPR2, CFAP107, TEK, NWD1, MVP, GAS7, PLXNC1, GMPR, LRRN4CL, ASPA, EPHA4, TCEAL7,
ABHD1, TACC1, INTS6L, ZNF321P, ZCWPW2, TTC39B, UBL3, ESR1, TP53INP1, VCAN, CAMK2D, FAM180A, S1PR3, CYP27A1, LACTB, SERPING1, MDS2, HYLS1, ANPEP, PCYT1B, DRAM1, ABCA9, ABCC9, MBD5, DYNC2LI1,
AL353898.1, ALDH1A2, IGFBP2, TMEM204, ZNF669, AC104306.1, RUFY3, RP11-58E21.1, NTAN1, ZNF716, SENP7, IFFO1, DACH1, FNIP2, PDE4DIP, ZNF829, CYP4V2, CTB-134H23.3, KIAA0513, FABP3, ZNF439, CIART, DACT3, PAK3, APPBP2,
ARID5B, OPTN, COL14A1, FAM177A1, CERT1, OLFML3, RORB, FBLN5, CCL16, ZNF329, GCC2, PIK3IP1, ARHGAP24, ZNF83, RNF144A, DPP4, NLGN1, ARL8B, ZNF257, DCN, STON1, ZNF540, CTSK, CPED1, VASH2,
COX18, ATXN1, RXFP1, SPHKAP, TMEM252, GABRB3, NUCB2, MDFIC, ANK2, MMP2, PRMT8, DOK6, C1QTNF5, PLA2G4C, MAN1A1, BRINP1, LUM, ARMCX1, GBP2, ZNF250, SELENOP, AKAP19, AMOT, HEPH, SLU7,
GEM, SERPINF1, SLC51A, KIT, AC145141.1, COL1A2, ZNF334, AGXT, SEPTIN14, HOXD12, METTL24, PAMR1, BEX4, PCDHGA12, RSPO1, AC098614.2, LRCH2, TSHZ3, GNG8, CDO1, KCND2, SPON2, TMEM35A, RP3-403A15.5, WNT2,
EMILIN1, VAT1L, TMEM132D, ZNF432, CPXM1, SLC13A3, RASSF3, XG, COL6A2, ZEB2, POLN, DOK5, DNAJC18, ACSBG1, NPHP1, GREM1, THBS2, FAP, DLEC1, FAM221A, LRRN1, HOXD13, NUDT10, MSANTD1, PCDHA6,
CLIP3, MGP, ADAM33, SNAP91, RP11-703I16.3, ARHGEF6, SLC40A1, CNKSR3, WNT3, COL24A1, NDN, KDM7A, LYRM2, PCDHGB7, FAM162B, EFEMP2, GADD45G, ST8SIA2, CNRIP1, SRSF12, ZSWIM7, RP5-981L23.2, CEMIP, RAB36, PRRX1,
POMC, CTSO, ZNF726, MAGEH1, C1R, DMAC2L, AEBP1, CCDC178, SERINC1, STMN2, GNA14, PCDHGA3, SGIP1, GRK4, CYBRD1, PDZRN3, TMEM200A, PTGDR, ISLR, LRFN5, ST18, BCAS1, PTN, XAF1, PCDHGA9
